Primary Hypertrophic Osteoarthropathy, Autosomal Recessive, 1
Homo sapiens, Rat Genome Database disease ontology annotations

Identifier: DOID:9000622
Synonyms: PHOAR1
Parent terms: is a primary hypertrophic osteoarthropathy
Evidence codes: IAGP association of genotype and phenotype

Genes annotated directly (1):
- HPGD (15-hydroxyprostaglandin dehydrogenase): IAGP from ClinVar; IAGP from OMIM; IAGP from ClinVar PMID:16199547; 6 more
